myosin II head/neck binding
Mus musculus, Gene Ontology annotations

Binding to the head/neck region of a myosin II heavy chain.

Identifier: GO:0032034
Parent terms: is a myosin head/neck binding; is a myosin II heavy chain binding
Aspect: molecular function
Evidence codes: IBA biological aspect of ancestor; ISO sequence orthology; ISS sequence or structural similarity

Genes annotated directly (1):
- Limch1 (LIM and calponin homology domains 1): enables, ISS; IBA; ISO
